Pathway: ISWI family mediated chromatin remodeling pathway
Species: Homo sapiens
Database: Rat Genome Database Pathway Ontology annotations
Description: The ISWI (imitation switch) family of remodelers has initially been purified from Drosophila melanogaster. Eukaryotes assemble several ISWI complexes using one or two different catalytic subunits. Many complexes function to promote chromatin assembly and repression of transcription. Overall, the pathway is important for DNA replication and repair along with the regulation of transcription.
Identifier: PW:0001407
Parent terms: is a chromatin remodeling pathway
Evidence codes: TAS traceable author statement

Genes annotated directly (9):
- BPTF (bromodomain PHD finger transcription factor): TAS PMID:21358755
- RBBP7 (RB binding protein 7, chromatin remodeling factor): TAS PMID:21358755
- SMARCA1 (SNF2 related chromatin remodeling ATPase 1): TAS PMID:21358755
- SMARCA5 (SNF2 related chromatin remodeling ATPase 5): TAS PMID:21358755
- CHRAC1 (chromatin accessibility complex subunit 1): TAS PMID:21358755
- BAZ1B (bromodomain adjacent to zinc finger domain 1B): TAS PMID:21358755
- RBBP4 (RB binding protein 4, chromatin remodeling factor): TAS PMID:21358755
- BAZ1A (bromodomain adjacent to zinc finger domain 1A): TAS PMID:21358755
- POLE3 (DNA polymerase epsilon 3, accessory subunit): TAS PMID:21358755
